GO term: interleukin-5 receptor complex
Species: Macaca mulatta
Database: Gene Ontology annotations
Description: A protein complex that binds interleukin-3; comprises an alpha and a beta subunit. The alpha chain is specific to the interleukin-5 receptor, whereas the beta chain is shared with the receptors for granulocyte-macrophage colony-stimulating factor and interleukin-3.
Identifier: GO:0005895
Synonyms: IL-5 receptor complex
Parent terms: is a plasma membrane signaling receptor complex
Aspect: cellular component
Evidence codes: IEA electronic annotation

Genes annotated directly (1):
- SDCBP (syndecan binding protein): part of, IEA
